Set: CACO2
Species: Homo sapiens
Database: Harmonizome dataset CCLE Cell Line Gene CNV Profiles
Description: A immortal human colon-derived cell line cell that has the characteristics: Human colon carcinoma. Backup of ECA86010202. (Cell Line Ontology, CLO_0050627)
Set type: cell line
Association: gene-cell line associations by copy number variation of gene across cell lines
Measurement: copy number variation by microarray

High copy number (324):
SNTG2 SHLD2P1 NOPCHAP1 ASIC2 POLR3E IRGM KCNE4 ZNF804B ASAH2B A1CF SCG2 WDFY1 SERPINE2 AP1S3 MRPL44 FAM124B CUL3 LGALS9 SNORD98 TET1 KIFBP DDX21 DDX50 MIR605 CSTF2T
CCAR1 SGPP2 EPHA4 TBC1D3P5 KSR1 DNA2 SLC25A16 MBL2 HERC4 SIRT1 ACSL3 PBLD HNRNPH3 ATOH7 RUFY2 VPS26A MOGAT1 PPY2P TBKBP1 TBX21 STOX1 FARSB KPNB1 NPEPPS LYRM9
NOS2 SRGN COL13A1 NLK PYY2 ANXA2P3 SGPL1 PCBD1 MYPN PRF1 UNC5B-AS1 UNC5B SUPV3L1 HK1 TACR2 SP6 SCRN2 LRRC46 MRPL10 OSBPL7 KRT18P55 HKDC1 CCDC140 PRKG1-AS1 DKK1
DNAJC12 TBATA RABGAP1L WWOX VMA12 VTN SEBOX MIR4723 IFT20 TMEM97 AIFM2 TYSND1 SAR1A PNPO PRR15L CDK5RAP3 SP2 MIR152 COPZ2 MACROH2A2 PAX3 NEUROG3 FAM241B NODAL LRRC20
EIF4EBP2 FAM133CP DOCK8 LINC01553 CCDC6 PALD1 SARM1 MRLN SLC16A9 BUB1 MIR1203 SNX11 LRRTM3 CISD1 UBE2D1 TFAM IPMK POLDIP2 TNFAIP1 TSPAN15 MIR4686 NFE2L1 CBX1 MIR483 INS-IGF2
IGF2-AS IGF2 TH INS SPAG9 CDK1 MIR3924 NPFFR1 ACSF2 CHAD RSAD1 EPN3 CACNA1G-AS1 SPATA20 MYCBPAP PPA1 PHYHIPL FAM13C TMEM26 RTKN2 JMJD1C-AS1 NRBF2 MIR1296 LRRC59 MRPL27
EME1 SLC46A1 RHOBTB1 CABCOCO1 EGR2 ADO ARID5B ANKRD40 ABCC3 LUC7L3 WFIKKN2 ANK3 REEP3 XYLT2 TOB1-AS1 TOB1 MIR10A HOXB5 HOXB4 ZWINT BICC1 JMJD1C TMEM92 PVALEF DLX3
DLX4 HOXB1 HOXB3 HOXB2 MIR196A1 HOXB9 HOXB8 HOXB-AS3 HOXB7 HOXB6 MTRNR2L5 PRAC2 MIR3185 PRAC1 HOXB13 SNF8 UBE2Z ATP5MC1 GIP CALCOCO2 IGF2BP1 TTLL6 SGCA H1-9P COL1A1
PPP1R9B SAMD14 GNGT2 ABI3 PHOSPHO1 FLJ40194 PDK2 B4GALNT2 SPATA6 CACNA1G PRKG1 NGFR ZNF652 PHB1 NXPH3 ZNF365 CTNNA3 BIN1 SPOP KAT7 FLJ45513 TAC4 SLC35B1 SKAP1 AGAP4
EHBP1 ADAMTS14 FAM117A ARHGAP22 RPL13AP5 TMEM273 FAM170B-AS1 FAM170B MIR4294 VSTM4 MAPK8 LRRC18 SV2C ZFAND4 USP25 OR13A1 REXO2 OR8B4 ALOX5 WDFY4 TIMM23 NXPE4 NXPE1 TLDC2 SAMHD1
MARCHF8 C10orf71 MIR3156-1 C10orf53 OGDHL DRGX WASHC2C OR8D4 OR6X1 OR4D5 OR6T1 TMEM225 OR6M1 OR10S1 OR8B3 OR8B2 OR8B8 MIRLET7A2 MIR100 RBM7 OR8D2 NXPE2 OR10G7 OR10G4 OR10G9
OR10G8 OR8G1 OR8G5 PGBD3 OR8D1 USP2-AS1 MAFB MIR5100 ANKRD30BP3 SLC18A3 CHAT BMS1 TBCEL BLID MFRP RNF26 C1QTNF5 USP2 MCAM THY1 VWA5A TMEM72 ERCC6 MIR4493 HSPA8
LOC341056 BSX CLMP PANX3 FYRD1 MROH8 LINC00839 ZNF37BP MIR100HG MIR125B1 NECTIN1 MSMB GRAMD1B NCOA4 SIK3-IT1 CXCL12 APOA5 RBL1 LOC339568 ZNF33B DSN1 SPA17 FAM106C SIAE

Low copy number (332):
EOLA1 NEDD1 TLE1 VPS13A-AS1 RPSAP9 FOXB2 RFK TLE4 VPS13A PSAT1 CEP78 ZFAND5 PCA3 GDA C9orf40 CARNMT1 MIR548AU ALDH1A1 FLJ20518 PGM5-AS1 ANXA1 CACNG8 MIR935 CACNG7 MIR204
PABIR1 PRKACG C9orf57 TRPM6 RORB TMEM252 LOC284080 CEMIP2 PTAR1 CFAP95-DT MAMDC2-AS1 SMC5-DT ENTREP1 BANCR PGM5 NMRK1 GNAQ ABHD17B C9orf85 SMC5 ITGA3 KLF9 DIS3L2 PRUNE2 TJP2
CTSE OSTF1 CFAP95 PTGER4P2-CDK2AP2P2 TRIP13 TMC1 GNA14 FAM27B FAM27C TRPM3 DORIP1 PRPF39 KLHL28 AQP7P1 TOGARAM1 FXN PRKCG ADAMTSL1 GCNT1 PIP5K1B SPATA31A3 FAM74A3 ZNF658 TMCO2 RLF
CAP1 MFSD2A FOXD4L5 PPT1 ZMPSTE24 COL9A2 EDN2 CITED4 SLFNL1-AS1 CTPS1 SLFNL1 SCMH1 ZFP69B ZNF684 BMP8A SNORA55 HEYL MYCL TRIT1 NDUFS5 ANKRD20A1 APBA1 LOC642236 EXO5 MIR30C1
MIR30E NFYC-AS1 KCNQ4 SMAP2 MACF1 PABPC4 PPIE GNL2 DNALI1 RSPO1 EPHA10 MIR5581 SNIP1 AIRIM MEAF6 CDCA8 MTF1 MANEAL C1orf122 YRDC NT5C1A RHBDL2 RIMS3 PPIEL COLEC12
ZFP69 POU3F1 FHL3 UTP11 SF3A3 INPP5B DLGAP3 ZMYM1 ZC3H12A ZMYM6 TM2D1 TCERG1L RRAGC MYCBP GJA9-MYCBP GJA9 NFYC SFPQ BMP8B GJB3 GJA4 GJB5 GJB4 MIR3659 LINC01343
MIR4711 CYP2J2 COL8A2 ADPRS HPCAL4 C1orf216 CLSPN NCDN OXCT2 PCSK5 SMIM12 LITATS1 PRKAA2 TMEM35B LOC653160 MAP7D1 TACSTD2 CSF3R MRPS15 OSCP1 AGO1 MNMIP1 EVA1B STK40 TEKT2
TFAP2E PSMB2 MIR4255 C8B LOC100507634 MIR4426 TMEM61 MIR4422 TRAPPC3 PLPP3 LOC100132352 ZMYM4 FOXD4L3 ZNG1E HOOK1 MYSM1 C1orf87 DLEU2L THRAP3 AGO3 L1TD1 JUN FYB2 BSND FAM151A
FCGR1CP KIAA0319L FOXD3 ALG6 USP1 JUN-DT AGO4 LSM10 TTC4 MIR3605 ZNF362 PHC2 ZSCAN20 C8A MROH7 MIR4794 USP24 LOC645166 ATG4C ANGPTL3 ITGB3BP HMGB4 MROH7-TTC4 FGF7P6 MIR5095
YIPF1 DIO1 IFT25 MIR4781 MRPL37 CYB5R5 TMEM59 TCEANC2 LDLRAD1 TTC22 DMRTB1 SLC25A3P1 LRRC42 TRIM62 AK2 AZIN2 GRIK3 ANKRD20A4P TMEM54 HPCA SERBP1 DEPDC1 RPE65 EFCAB7 IL12RB2
PGM1 ZNF697 CSMD2-AS1 HSD3B1 MIR101-1 MIR3671 MIR1262 NDC1 OMA1 HSD52 MIR3117 INSL5 RNF19B FNDC5 S100PBP AKIRIN1 IL23R DOCK7 ANKRD13C-DT CTH LINC00466 LINC00622 HAO2 NHSL3 GADD45A
DIRAS3 PCSK9 CDCP2 PARS2 LRP8 LOC642929 DNAI4 DYNLT5 YARS1 C1orf141 SRSF11 AQP7P3 ANKRD13C ASB17 LHX8 ACADM AK4 HSD3B2 WARS2 TBX15 SYNC MIR186 ZRANB2 TSLIG1 GNG12
RBBP4 PIGK SSBP3 UBE2U PIN1P1 ZRANB2-DT SLC35D1 MIER1 SGIP1 LRRC40 ZBTB8B NFIA MSH4 SNORD45A SNORD45C IFI44 RAVER2 DNAJB4 GIPC2 ZRANB2-AS1 SNORD45B RABGGTB ZZZ3 ERICH3 ZBTB8A
FAM229A TSSK3 BSDC1 IFI44L FUBP1 NEXN CACHD1
